chr5 4691022 4694808
Arabidopsis thaliana, miEAA, miRBase Cluster precursor

microRNAs (2):
ath-MIR398b ath-MIR398c
